AmiE iModulon
Pseudomonas aeruginosa PAO1, iModulonDB, dataset precise364

Regulator: AmiE
Function: Pyroglutamate transport (Porins)
Category: Amino Acid and Nucleotide Biosynthesis
Overlap with the known regulon: precision 45%, recall 100%
Method: independent component analysis of an RNA expression compendium
Expression variance explained: 0.59%

Member genes:
- PA0048: transcriptional regulator [Transcription]
- PA0049: hypothetical protein [Post-translational modification, protein turnover,and chaperones]
- PA2109: hypothetical protein [Function unknown]
- PA2110: hypothetical protein [Amino acid transport and metabolism]
- PA2111: hypothetical protein [Amino acid transport and metabolism]
- PA2112: hypothetical protein [Function unknown]
- opdO (PA2113): pyroglutatmate porin OpdO [Function unknown]
- PA2114: major facilitator superfamily transporter [Amino acid transport and metabolism]
- PA2115: transcriptional regulator [Transcription]
- PA2116: hypothetical protein [Function unknown]
- PA2117: hypothetical protein
